familial adult myoclonic epilepsy 7
Homo sapiens, Alliance of Genome Resources disease annotations

A familial adult myoclonic epilepsy that has material basis in a heterozygous 5-bp repeat expansion in the RAPGEF2 gene on chromosome 4q32.1.

Identifier: DOID:0111694
Synonyms: BAFME7; BENIGN ADULT FAMILIAL MYOCLONIC EPILEPSY 7; FAME7; familial cortical myoclonic tremor and epilepsy 7; familial cortical myoclonic tremor with epilepsy 7; FCMTE7
Parent terms: is a autosomal dominant disease; is a familial adult myoclonic epilepsy
Evidence codes: IAGP association of genotype and phenotype

Associated genes (1):
- RAPGEF2 (Rap guanine nucleotide exchange factor 2): implicated, IAGP
